Set: arthritisra
Species: Homo sapiens
Database: Harmonizome dataset GeneRIF Biological Term Annotations
Set type: biological term
Association: gene-biological term associations from literature-supported statements describing functions of genes
Measurement: association by literature curation

Genes (10):
ANGPT2, BSG, CXCL8, ESR1, MMP3, OLR1, RASGRP4, SDC3, TNFRSF11B, TNFSF11
